Transcription factor: NR4A1 (nuclear receptor subfamily 4 group A member 1)
Species: Homo sapiens
Database: ChEA3 tissue library, breast
Content: genes co-expressed with the factor in samples of this tissue

Co-expressed genes (300):
FOS, EGR1, NISCH, FHIP2B, BTG2, ZFP36, DCHS1, ARID5A, D2HGDH, SOCS3, LIMS2, LTBP3, TNS2, HDAC7, PKD1, JUN, SLC27A1, RP11-1212A22.1, TNFRSF14, EGR3, ATF3, TSC2, SHC2, CIC, WDR6,
LENG8, ADCY4, PPP1R12C, CBX7, TTLL3, APBB3, RP11-949J7.8, TMEM259, NFIC, FES, MIB2, SGSM2, ARHGEF17, RALGDS, PKD1P6, MAN2C1, TUBGCP6, SPPL2B, EGR2, ARHGEF40, LTBP4, NOTCH4, MYO15B, ZSCAN18, STAB1,
SIX5, NEURL4, SORBS3, TLE2, NEIL1, MAU2, SCRN2, TSPOAP1, LMF1, PIP5K1C, MEGF6, ZDHHC1, ANAPC2, AC255361.1, HDAC5, ECHDC2, ARHGEF15, MAFK, MIDN, PLEKHH3, LMOD1, MAP3K6, ABTB1, MTMR9LP, CAMTA2,
ADAMTS10, RHOT2, MAPK8IP3, TECPR1, PER2, RASIP1, ZNF862, HSPA12B, DMPK, AQP1, KLF2, PLXNB1, RERE, DLL4, POLRMT, PNPLA7, ATN1, ENGASE, NCKAP5L, CRACR2B, PODN, ABHD17A, STAT6, RP11-958N24.1, LZTS2,
PNPLA2, IDUA, LZTR1, NOD1, SYNPO, AC138969.4, NFATC4, ADGRA2, UBALD1, NOXA1, FOSB, DUSP8, ARHGEF10L, PALM, MXRA8, EML3, BTBD2, PACS2, ZFP36L1, FLYWCH1, FAAP100, NPIPA1, SNRNP70, WASH2P, ADAM33,
LAMB2, HSPG2, WDR81, NRBP2, ENG, DOCK6, VASH1, CX3CL1, KANK3, PIGQ, NCOR2, SH2D3C, TIE1, CICP14, CASKIN2, TELO2, TYK2, TMEM198B, FZR1, WDR90, RAI2, CALCOCO1, TBC1D17, TNK2, PKD1P1,
YJU2B, BHLHE40, CSRNP1, SYMPK, CDH5, PALD1, CHKB, JMJD7-PLA2G4B, AP1G2, FAM193B, MMP23B, KAT2A, RASA4B, GIGYF1, EGFL7, TNXB, MAN2A2, TMEM8B, PLEKHA4, CLCN7, WDTC1, RP11-514P8.6, FCGRT, SRF, CRIP2,
HDAC10, MYH11, TRIB1, ZBTB48, ZMIZ2, AKAP17A, SRRM2, SGSH, TNRC18, MZF1, VWF, VAMP2, RNPEPL1, RAMP2, TNS1, EZH1, MXD4, OBSL1, THBS3, JUNB, PHLDB1, ARHGEF25, PHF1, NOTCH3, TBKBP1,
TAF1C, MGRN1, POLM, AC093838.4, FBXW4, PCED1A, ZNF213, WASH7P, WDR13, EFS, DIPK2B, CAPN10, SIRT3, FLT4, AEBP1, GRAMD1A, ZNF865, RP11-274B21.3, BBS1, PLA2G6, CISH, DNAH1, ARVCF, TAMALIN, LCAT,
AL513122.2, RFNG, MEF2D, ACBD4, RAB3IL1, GLIS2, MED16, CLASRP, C1QTNF5, CACNA1C, INTS11, WASH6P, AHDC1, RNF31, PLVAP, DTX3, AGAP9, ACAP3, TPCN1, CUL9, PPP1R12B, TESK1, ISLR, CROCC, INTS3,
RHOB, PILRB, PGGHG, ACTA2, LMF2, SCARF1, PDLIM3, ARMC5, TPPP, MED25, DUSP1, CPT1B, SEMA3G, VILL, PTPRB, RAPGEF3, ZNF692, PTOV1, SBNO2, PLD2, SCAP, TNRC6C, MFAP4, DGKQ, PARP3,
HDAC6, COL18A1, NPDC1, USP20, MAPK11, ITGA7, TRPM4, RAB11B, ZNF444, GGA1, TLE5, TEPSIN, CHKB-CPT1B, FAAH, INTS1, DENND6B, SLC49A3, NOS3, FASTK, PPP6R2, PPOX, GABBR1, SSC5D, CNKSR1, MIER2
